Organism: Saccharomyces cerevisiae S288C
Source: Alliance of Genome Resources disease annotations
Evidence codes: IEA electronic annotation

Associated genes (1):
- PIK1 (1-phosphatidylinositol 4-kinase): implicated via orthology, IEA based on PI4KB (Hsa)

Disease: autosomal dominant nonsyndromic deafness 87
An autosomal dominant nonsyndromic deafness characterized by prelingual profound sensorineural hearing loss with inner ear anomalies, including cochlear maldevelopment, absence of the osseous spiral lamina, and/or an enlarged vestibular aqueduct that has material basis in heterozygous mutation in the PI4KB gene on chromosome 1q21.
Identifier: DOID:0070606
Synonyms: Deafness, autosomal dominant 87; DFNA87; PI4KB-RELATED CONDITION
Parent terms: is a autosomal dominant nonsyndromic deafness
